Organism: Xenopus tropicalis
Source: Gene Ontology annotations
Aspect: cellular component
Evidence codes: ISS sequence or structural similarity

Genes annotated directly (1):
- cdk12: part of, ISS

Further genes annotated to more specific terms (15):
ccnh, ccnk, ccnt1, ccnt2, cdk13, cdk19, cdk7, cdk9, ercc3, gtf2h1, gtf2h2, gtf2h3, gtf2h4, gtf2h5, mnat1

GO term: nuclear cyclin-dependent protein kinase holoenzyme complex
Cyclin-dependent protein kinase (CDK) complex found in the nucleus.
Identifier: GO:0019908
Parent terms: is a cyclin-dependent protein kinase holoenzyme complex; is a nuclear protein-containing complex
Child terms with annotated genes: transcription factor TFIIH holo complex (9); cyclin/CDK positive transcription elongation factor complex (6); CKM complex (1)
